Transcription factor: HOXC8 (homeobox C8)
Species: Homo sapiens
Database: ChEA3 tissue library, upper GI
Content: genes co-expressed with the factor in samples of this tissue

Co-expressed genes (300):
MAGEA8, SPATA16, RP11-963H1.1, FCF1P2, CTD-2649C14.1, ST13P20, CYP2C8, CCDC89, HGFAC, CROCC2, RP11-468N14.11, SLC5A9, AC008065.1, OTX1, RP11-355K23B.1, CTD-2132N18.3, LMTK3, NGEF, H3P12, TWNK, RBM46, STBD1, LRRC74A, OCA2, LYPD6,
RP11-79D8.2, CRCP, MSL3B, KCTD9P4, EPCIP, PPP1R26, TMEM169, RP11-90P5.1, FAM86C1P, RP11-678L1.1, EIF3EP1, FRMD6, RP11-777F6.3, POLD4, GDF1, ADAD1, TRIM62, MARK2P4, RPS4XP2, DAP3, TEX26, NDP, PPM1M, HSPA8P14, AC092651.1,
SNAP47, CLPB, SENP3, TIMMDC1, ERICH2, CTD-2033A16.2, PLA2G5, AC002985.3, MYBL2, BBS2, AL109923.1, TOMM34, AIMP1P1, NPM1P43, TRIP13, RTN4R, CCT5, PIP5KL1, OLR1, YWHAZP5, NANP, PARN, MYBBP1A, AC004129.9, KRT8P8,
GAPDHP65, XRCC6, RP11-989E6.13, KCNJ12, HOXD11, TBC1D10B, KRT8P32, LAS1L, LL0XNC01-116E7.4, ABHD17AP4, PSPHP1, INHA, CDH3, SLC9A3P2, HMX1, RP5-961K14.1, PPIAP9, OR7E7P, TPM3P8, SSTR5, NEK2P4, C1QL4, NETO2, RP13-512J5.1, SLC25A5P5,
NRG1, HOXD9, RANP1, MTMR1, AC004953.1, XRCC6P2, CUEDC1, HOXD12, CFAP61, ALX4, HSPE1P3, RP11-603B24.2, AP005901.1, MTX1LP, ACTBP9, RP11-401E5.2, ZNF890P, EFTUD2, DHX37, TLX1, LHX3, FAM201B, VAX2, GEMIN8P4, YBX1,
ZHX1, PFN1, TMEM35B, SRP9P1, KLK14, KRT9, DUSP5P1, FOXM1, RP11-540B6.2, CDC25B, GJA3, CRYBB2, CALHM5, TIGD3, YBX1P2, SF3B2, HMGA1P8, PAX7, PCNA, AC018641.7, RASGEF1A, PKM, EGFR, HSPD1P7, RP11-5P18.10,
KRT74, IQCJ-SCHIP1, PGK1P2, ULBP3, CHCHD2P8, DEFB124, TEX19, YWHAZP2, USP32P3, GREM2, SSU72L5, IGFL1P1, HOXC13, NDC1, CHCHD2, EN1, SCD, HOXD13, PTPN22, RP11-262H14.5, ALG1L6P, PRKDC, HOXC10, EIF5A, SLC10A7,
MCM7, ALPP, RPSAP76, PIP5K1A, RP11-574M7.2, ST6GALNAC2, YWHAG, RP11-216L13.21, TPI1P4, POLD2P1, COL17A1, GOT2, LMNB1, GTF2IP5, AL021546.6, HTR6, DEFB126, RP11-146E13.5, PIERCE1, MYOF, DSCC1, PADI3, LDHAP3, RP4-641G12.4, POTEF,
SSU72L2, TSSK6, RP11-342F17.2, MSN, CBX2, GAPDHP38, INO80B-WBP1, ARL8A, RP11-500M8.7, AC078899.1, BAZ1B, OR7C2, SPANXA1, SPANXA2, CCT6A, ANKRD63, ACTL8, ESPNL, PDIA3, CCT5P2, WNT3A, HK2P1, KLK6, BNIP3P11, FSCN1,
ANXA2P1, EIF4BP8, HOXC9, KRT18P28, CAV1, RP11-32B5.1, HNRNPA3P10, KRT8P14, VOPP1, TPX2, TSSK5P, DCUN1D2, FIBCD1, YWHAEP5, HNRNPA1P8, CCDC62, NCAPD2, RP11-578F21.3, EEF1A1P16, SUMF2, FAM53A, IGF2BP3, GOLGA8K, RPL36AP45, PLK1,
C7orf57, JPT2, RP11-244F12.1, CCDC140, EIF4G1, UBQLN4P1, TEX261, ESPL1, C1orf87, COTL1, NUTM2F, RP11-163E9.2, RP1-27O5.3, NECAB2, HDGF, AHCY, RPL9P29, PPIAL4C, SYAP1, CTC-308K20.3, KRT8P1, CYP2F2P, H2BW1, HNRNPA3P12, FAM50B,
G6PD, MT-ND5, FASN, SNRPFP1, SAPCD2, HNRNPA1P59, GARS1, KRT8P49, KCNJ5-AS1, RP4-738P11.4, TOR1B, RP11-447H19.1, EPHB4, FOXD1, SH2D2A, AC090945.1, KRT8P5, GAPDHP67, SUPT16H, RP11-571M6.15, OXCT2, TUBB4B, PYGM, AARS1, ARTN
